axon extension (GO:0048675)
Caenorhabditis elegans, WormEnrichr library GO Biological Process GeneRIF Predicted zscore

Set type: genes predicted for the term from their co-expression with genes already linked to it

Genes (200):
aat-3, aex-3, afd-1, agr-1, ajm-1, alg-1, apa-2, apl-1, arrd-25, arrd-4, atf-6, atgp-1, attf-4, B0198.3, bam-2, bed-2, bug-1, C02B10.3, C05E11.3, C06B8.7, C11E4.6, C16H3.3, C17H11.6, C35E7.4, cam-1,
cbp-1, cdh-1, cdh-3, cdh-9, ced-11, ceh-20, ceh-6, cfi-1, chd-3, chd-7, chts-1, cls-3, cnt-2, coh-1, crb-1, cst-1, ctbp-1, daf-19, daf-3, ddr-1, ddr-2, dep-1, dex-1, dgn-1, din-1,
dip-2, dlg-1, dpy-21, dpy-22, dpy-27, dsh-1, dys-1, ebax-1, efn-2, egl-19, egl-30, egl-46, elks-1, ephx-1, eri-12, exc-7, F10G8.8, F11D5.1, F14B4.1, F20C5.6, F25F8.1, F26F12.3, F28E10.1, F33G12.6, F38B6.6,
F43B10.1, F46H5.4, F47G4.4, F52G3.1, F53B3.5, F54E4.3, F57A8.1, fln-2, fmi-1, fmil-1, frm-3, frm-5.1, ftt-2, gap-2, gei-4, gogo-1, gpb-1, grdn-1, grk-1, hbl-1, hlb-1, hmr-1, hpk-1, hst-3.2, igcm-1,
igcm-3, inx-1, jac-1, jmjd-3.1, jph-1, K09F5.6, kal-1, klc-2, lad-2, ldb-1, let-526, lgl-1, lin-17, lin-59, lrch-1, lron-11, mab-20, madd-2, magi-1, max-1, mec-8, mig-10, mig-15, mig-38, miz-1,
myrf-2, nab-1, ncam-1, ncx-3, nhr-25, nlr-1, nrx-1, nsy-1, osg-1, pha-4, plx-2, pros-1, ptp-1, ptp-3, ptrg-1, ptrn-1, R03H10.2, rgl-1, rig-1, rig-3, rpm-1, rrc-1, rsf-1, sad-1, sax-3,
scd-1, sdn-1, set-16, set-19, shn-1, slo-1, sma-9, spc-1, sup-12, sup-26, sup-37, syd-1, syd-2, syd-9, syg-1, syg-2, T28D6.4, tag-278, ten-1, tln-1, toca-1, tol-1, ttx-1, ttyh-1, unc-112,
unc-115, unc-2, unc-33, unc-44, unc-5, unc-53, unc-6, unc-70, unc-73, unc-83, unc-84, vab-3, W01C8.5, W03G11.4, W06H8.6, wdfy-3, Y39G10AR.11, Y43F8C.3, Y64G10A.7, Y67D8C.9, zag-1, zfh-2, zfp-1, ZK287.1, zoo-1
